Organism: Homo sapiens
Source: miEAA, NPInter mature

microRNAs (3):
hsa-miR-500a-3p, hsa-miR-556-3p, hsa-miR-759

microRNA set: SLC36A1
